# cuticle physiology variant

Organism: Caenorhabditis elegans
Source: WormBase phenotype annotations

Animals produce cuticles that vary in components such as proteins or carbohydrates, observed in control animals of the same developmental stage and raised under the same conditions.

Genes whose perturbation gives this phenotype (9):
- 21ur-15611 (ncRNA): (allele) WBPaper00035194
- 21ur-8828 (ncRNA): (allele) WBPaper00035194
- dapk-1 (Death-associated protein kinase dapk-1;non-specific serine/threonine protein kinase): (allele) WBPaper00033131
- dpy-18 (Prolyl 4-hydroxylase subunit alpha-1): (allele) WBPaper00003994
- glf-1 (Amine oxidase domain-containing protein): (allele) WBPaper00035194
- nsy-1 (Mitogen-activated protein kinase kinase kinase nsy-1;mitogen-activated protein kinase kinase kinase): (allele) WBPaper00001480
- srf-10: (allele) WBPaper00001280
- srf-2 (Glycosyltransferase family 92 protein F59C6.8): (allele) WBPaper00001280
- srf-3 (UDP-galactose/UDP-N-acetylglucosamine transporter srf-3): (allele) WBPaper00001280

Further genes annotated to more specific terms (65):
F59G1.12 bus-5 pdtf-1 dpy-8 ceh-60 bus-2 sek-1 blmp-1 bah-2 unc-27 bus-1 tni-1 F59G1.10 tir-1 acs-20 daf-5 nsun-1 bus-17 pha-4 cuti-1 bus-12 che-3 21ur-15583 daf-7 lin-4
F59G1.4 rml-3 pst-1 bus-10 W07E6.5 bus-8B daf-8 dpy-10 sec-23 sin-3 T14B4.19 bus-16 lpr-3 ptr-15 daf-3 daf-6 dpy-7 bah-1 sma-6 grh-1 gmap-1 nhr-49 pmk-2 lir-1 srf-1
daf-1 mlt-10 gcp-2.2 daf-14 dpy-9 tax-4 bah-3 bus-18 osm-3 acs-22 daf-4 daf-11 bus-4 F59G1.13 tni-3

Identifier: WBPhenotype:0001678
Parent terms: is a pericellular component physiology phenotype
Child terms with annotated genes: cuticle integrity variant (46); surface coat variant (33)
